GO term: positive regulation of viral process
Species: Homo sapiens
Database: Gene Ontology annotations
Description: Any process that activates or increases the frequency, rate or extent of a multi-organism process in which a virus is a participant.
Identifier: GO:0048524
Parent terms: is a positive regulation of biological process; is a regulation of viral process
Regulates: positively regulates viral process
Child terms with annotated genes: positive regulation of viral genome replication (30); positive regulation by virus of viral protein levels in host cell (4); positive regulation of viral transcription (3); positive regulation of viral life cycle (19); positive regulation of viral translation (2)
Aspect: biological process
Evidence codes: IDA direct assay; IEA electronic annotation; IMP mutant phenotype

Genes annotated directly (3):
- RAB7A (RAB7A, member RAS oncogene family): involved in, IMP PMID:22072966
- STOM (stomatin): involved in, IEA
- TMEM250 (transmembrane protein 250): involved in, IDA PMID:21667337

Further genes annotated to more specific terms (55):
ADAR, ADARB1, ATG12, ATG5, AXL, BSG, CCL5, CD209, CD28, CLEC4G, CNOT7, DDB1, DDX3X, DHX9, FKBP6, FMR1, FURIN, GBP7, HACD3, HMGB1, IFIT1, KPNA2, KPNA6, LARP1, LGALS1,
LGALS9, MDFIC, NOTCH1, NR5A2, P4HB, PABPC1, PDE12, PKN2, PPIA, PPID, PPIE, PPIH, RAD23A, RSF1, SMPD1, SRPK1, SRPK2, STAU1, TARBP2, TBC1D20, TMEM39A, TMPRSS2, TMPRSS4, TOP2A, TOP2B,
TSG101, TYRO3, VAPB, VPS37B, VPS4A
